# positive regulation of chondrocyte differentiation (GO:0032332)

Organism: Homo sapiens
Source: miEAA, GO Annotations indirect mature

microRNAs (238):
hsa-let-7a-5p hsa-let-7b-5p hsa-miR-1-3p hsa-miR-101-3p hsa-miR-101-5p hsa-miR-105-5p hsa-miR-1224-5p hsa-miR-1231 hsa-miR-1237-5p hsa-miR-124-3p hsa-miR-1247-5p hsa-miR-125b-5p hsa-miR-1269a hsa-miR-1273h-5p hsa-miR-1277-5p hsa-miR-128-1-5p hsa-miR-128-2-5p hsa-miR-128-3p hsa-miR-1285-5p hsa-miR-129-5p hsa-miR-1297 hsa-miR-1306-5p hsa-miR-130a-3p hsa-miR-132-3p hsa-miR-1323
hsa-miR-1343-3p hsa-miR-136-3p hsa-miR-136-5p hsa-miR-138-5p hsa-miR-140-5p hsa-miR-145-5p hsa-miR-1468-3p hsa-miR-1470 hsa-miR-155-5p hsa-miR-15a-5p hsa-miR-15b-5p hsa-miR-16-5p hsa-miR-181a-5p hsa-miR-186-3p hsa-miR-190a-3p hsa-miR-192-5p hsa-miR-194-3p hsa-miR-194-5p hsa-miR-195-5p hsa-miR-1976 hsa-miR-199a-5p hsa-miR-19a-3p hsa-miR-19b-3p hsa-miR-202-3p hsa-miR-205-5p
hsa-miR-206 hsa-miR-208a-3p hsa-miR-20a-3p hsa-miR-21-5p hsa-miR-211-3p hsa-miR-216a-3p hsa-miR-218-5p hsa-miR-22-3p hsa-miR-223-5p hsa-miR-24-3p hsa-miR-25-3p hsa-miR-26a-5p hsa-miR-26b-5p hsa-miR-296-5p hsa-miR-29b-2-5p hsa-miR-29b-3p hsa-miR-301b-3p hsa-miR-30b-3p hsa-miR-30c-1-3p hsa-miR-30c-2-3p hsa-miR-30d-5p hsa-miR-3122 hsa-miR-3127-3p hsa-miR-3127-5p hsa-miR-3145-3p
hsa-miR-3148 hsa-miR-3162-3p hsa-miR-3194-3p hsa-miR-329-3p hsa-miR-330-3p hsa-miR-335-5p hsa-miR-338-5p hsa-miR-34a-5p hsa-miR-3529-3p hsa-miR-361-3p hsa-miR-362-3p hsa-miR-3681-3p hsa-miR-3689a-3p hsa-miR-3689b-3p hsa-miR-3689c hsa-miR-369-3p hsa-miR-3691-3p hsa-miR-3714 hsa-miR-374a-3p hsa-miR-374a-5p hsa-miR-374b-5p hsa-miR-376a-5p hsa-miR-3908 hsa-miR-3910 hsa-miR-3913-5p
hsa-miR-3924 hsa-miR-3926 hsa-miR-3940-5p hsa-miR-3976 hsa-miR-410-3p hsa-miR-410-5p hsa-miR-424-5p hsa-miR-4270 hsa-miR-4279 hsa-miR-4284 hsa-miR-4287 hsa-miR-4288 hsa-miR-4441 hsa-miR-4465 hsa-miR-4469 hsa-miR-448 hsa-miR-4488 hsa-miR-4505 hsa-miR-4507 hsa-miR-450a-1-3p hsa-miR-4514 hsa-miR-452-3p hsa-miR-4667-3p hsa-miR-4668-3p hsa-miR-4668-5p
hsa-miR-4677-3p hsa-miR-4679 hsa-miR-4684-5p hsa-miR-4685-3p hsa-miR-4690-3p hsa-miR-4690-5p hsa-miR-4691-5p hsa-miR-4692 hsa-miR-4697-5p hsa-miR-4699-3p hsa-miR-4704-5p hsa-miR-4705 hsa-miR-4731-5p hsa-miR-4751 hsa-miR-4753-5p hsa-miR-4760-5p hsa-miR-4766-5p hsa-miR-4768-5p hsa-miR-4783-5p hsa-miR-4793-5p hsa-miR-484 hsa-miR-495-3p hsa-miR-497-5p hsa-miR-498-5p hsa-miR-499a-5p
hsa-miR-5004-5p hsa-miR-5011-5p hsa-miR-506-3p hsa-miR-5088-3p hsa-miR-511-3p hsa-miR-515-5p hsa-miR-5193 hsa-miR-5196-3p hsa-miR-519e-5p hsa-miR-524-5p hsa-miR-548c-3p hsa-miR-548n hsa-miR-548o-3p hsa-miR-548s hsa-miR-555 hsa-miR-5580-3p hsa-miR-5584-5p hsa-miR-562 hsa-miR-5685 hsa-miR-5691 hsa-miR-5692b hsa-miR-5692c hsa-miR-5697 hsa-miR-570-3p hsa-miR-574-5p
hsa-miR-5787 hsa-miR-589-3p hsa-miR-592 hsa-miR-595 hsa-miR-6083 hsa-miR-632 hsa-miR-637 hsa-miR-651-3p hsa-miR-6513-5p hsa-miR-656-3p hsa-miR-6724-5p hsa-miR-6731-5p hsa-miR-6742-3p hsa-miR-6748-5p hsa-miR-6749-3p hsa-miR-6754-5p hsa-miR-6756-3p hsa-miR-6758-5p hsa-miR-6759-5p hsa-miR-6773-5p hsa-miR-6778-3p hsa-miR-6779-5p hsa-miR-6780a-5p hsa-miR-6783-3p hsa-miR-6788-5p
hsa-miR-6792-3p hsa-miR-6793-5p hsa-miR-6795-3p hsa-miR-6805-3p hsa-miR-6808-5p hsa-miR-6817-3p hsa-miR-6826-3p hsa-miR-6833-3p hsa-miR-6838-5p hsa-miR-6845-3p hsa-miR-6846-5p hsa-miR-6848-5p hsa-miR-6849-3p hsa-miR-6852-5p hsa-miR-6856-5p hsa-miR-6867-5p hsa-miR-6868-3p hsa-miR-6873-3p hsa-miR-6877-5p hsa-miR-6878-5p hsa-miR-6884-3p hsa-miR-6887-3p hsa-miR-6893-5p hsa-miR-7-5p hsa-miR-7110-3p
hsa-miR-7160-5p hsa-miR-769-3p hsa-miR-8061 hsa-miR-8063 hsa-miR-8085 hsa-miR-8485 hsa-miR-887-5p hsa-miR-92a-3p hsa-miR-933 hsa-miR-939-3p hsa-miR-940 hsa-miR-942-5p hsa-miR-96-5p
